MAP3K4 (mitogen-activated protein kinase kinase kinase 4)
Homo sapiens, KEA3, ARCHS4.coexp library

Content: genes co-expressed with the kinase across public RNA-seq samples

Co-expressed genes (300):
ABCB10P4, ACACA, ACIN1, AEN, AFDN, AFF1, AHCTF1, AKAP11, ALDH1A2, ALMS1, ANAPC1, ANKRD17, AP1B1, ARFGEF1, ARHGAP11A, ARHGAP19, ARL5A, ASCC3, ASPM, ATM, ATP11B, ATP13A3, BAZ1B, BCL2A1, BEND4,
BIRC6, BLTP1, BLTP2, BRWD3, BUB1, BUB1B, CAND1, CANX, CAPRIN1, CBL, CCNA2, CCRL2, CD2AP, CD48, CDC25A, CDK12, CDYL, CEP192, CEP350, CEP85, CHD4, CHD8, CHML, CKAP5, CLTC,
CNOT1, CPED1, CRKL, CXCL3, CXCL8, DCP2, DDB1, DDI2, DDX17, DDX21, DHX15, DHX9, DICER1, DMXL1, DNA2, DNMT3B, DOP1A, DST, DTL, ECPAS, EIF3A, EIF4B, ENTPD7, EP300, EP400,
EPRS1, ERBIN, ETF1, EXO1, FANCI, FBXO30, FEM1B, FRAS1, FUBP1, FXR1, G3BP1, GCN1, GDI2, GPBP1L1, GTF2I, GTF3C1, H1-2, HEATR1, HECTD1, HELZ, HERC1, HERC2, HIC2, HIRA, HMMR,
HNRNPA1, HNRNPA2B1, HNRNPU, HSP90AB1, HUWE1, ICE1, IGF2BP1, IGF2BP3, IL36G, ILF3, INCENP, IPO5, IPO7, JARID2, JMY, KDM1A, KDM3B, KDM5C, KIF11, KIF14, KIF2C, KIFC1, KMO, KMT2A, KNTC1,
KPNB1, KTN1, L1TD1, LARP1, LARS1, LIN28A, LIN28B, LMNB1, LRBA, LRPPRC, MACF1, MAGEB1, MAPK6, MCM3, MDC1, MDN1, MED13, MED13L, MED14, MGA, MIB1, MSH2, MSH6, MTOR, MTR,
MYCBP2, MYH10, MYSM1, NAP1L1, NASP, NCAPG2, NCR3LG1, NDC1, NEMP1, NIPBL, NPM1, NR2C2, NRSN1, NSD1, NSD2, NSMAF, NUCLEOLIN, NUFIP2, NUP153, NUP205, NUP214, NUP50, NUP58, NUS1, OPA1,
OR51B4, ORC1, OTUD4, PAICS, PANK3, PARP1, PCM1, PCNPP3, PCNX1, PDS5A, PHF3, PICALM, PIK3C2A, PLCG2, PLEKHA8, POLE, PPP6R3, PRAME, PRELID2P1, PRKDC, PRPF8, PRR14L, PSME4, PTAR1, PTBP3,
PTPN13, QSER1, RAD21, RANBP2, RBM12, RBM12B, RBM15, RBM27, RCC2, RIF1, RNF169, RPRD1A, RPS27P16, SACS, SAGE1, SCAF8, SEPHS1, SERBP1, SERPINB2, SETD2, SETD5, SETX, SFPQ, SLC16A1, SLK,
SMAD4, SMARCC1, SMC1A, SMC3, SMC4, SMG1, SMG1P1, SP1, SPAG5, SPCS3, SPECC1L, SPG11, SRSF1, SSRP1, SSX1, STIL, STK26, STRN, STXBP5, SUPT16H, SYNCRIP, TAF1, TAF4B, TAOK1, TCF20,
TICRR, TMEM131, TMPO, TNFAIP6, TNFRSF8, TNPO1, TNPO3, TOPBP1, TPR, TRIM71, TRIP12, TRRAP, U2SURP, UBA2, UBE2E1, UBR3, UBR4, UBR5, UGGT1, URB1, USO1, USP24, USP34, USP48, USP7,
USP9X, UTP20, UTRN, VPS13A, VPS13C, VPS13D, VWDE, WAPL, WDFY3, WDHD1, WNK1, WRN, XPO1, XPO4, XPO5, XPOT, XRCC5, YBX1, YES1, ZBTB44, ZC3H11A, ZMYM4, ZNF24, ZNF518A, ZNF609
